Set: Estrogen metabolism
Species: Homo sapiens
Database: Harmonizome dataset WikiPathways Pathways 2024
Link: https://www.wikipathways.org/pathways/WP697.html
Set type: pathway
Association: protein-pathway associations from curated pathways
Measurement: association by literature curation

Genes (18):
SULT1A1, UGT1A9, ARSL, UGT1A1, ARSD, STS, CYP3A4, UGT1A6, COMT, UGT1A3, GSTA1, SULT1E1, CYP1A1, UGT2B7, NQO1, CYP1A2, CYP1B1, GSTM1
